Organism: Mus musculus
Source: MSigDB 2026.2.Mm, GO biological process

Members (9):
- Ripk2 (receptor (TNFRSF)-interacting serine-threonine kinase 2)
- Defb25 (defensin beta 25)
- Camp (cathelicidin antimicrobial peptide)
- Tlr2 (toll-like receptor 2)
- Trem2 (triggering receptor expressed on myeloid cells 2)
- Nlrp3 (NLR family, pyrin domain containing 3)
- Rela (Rela proto-oncogene, NFKB subunit)
- Irf5 (interferon regulatory factor 5)
- Nod2 (nucleotide-binding oligomerization domain containing 2)

Gene set: GOBP_CELLULAR_RESPONSE_TO_PEPTIDOGLYCAN
cellular response to peptidoglycan
Exact source: GO:0071224
